nucleotide catabolic process
Bos taurus, Gene Ontology annotations

The chemical reactions and pathways resulting in the breakdown of nucleotides, any nucleoside that is esterified with (ortho)phosphate or an oligophosphate at any hydroxyl group on the glycose moiety; may be mono-, di- or triphosphate; this definition includes cyclic-nucleotides (nucleoside cyclic phosphates).

Identifier: GO:0009166
Synonyms: nucleotide breakdown; nucleotide catabolism; nucleotide degradation
Parent terms: is a nucleotide metabolic process; is a nucleoside phosphate catabolic process
Child terms with annotated genes: purine nucleotide catabolic process (57); pyrimidine nucleotide catabolic process (10); deoxyribonucleoside triphosphate catabolic process (6); cyclic nucleotide catabolic process (8); ribonucleotide catabolic process (54); diadenosine polyphosphate catabolic process (3); pyridine nucleotide catabolic process (35); flavin adenine dinucleotide catabolic process (1)
Aspect: biological process
Evidence codes: IEA electronic annotation

Genes annotated directly (3):
- UPP1 (uridine phosphorylase 1): involved in, IEA
- NT5E (5'-nucleotidase ecto): involved in, IEA
- UPP2 (uridine phosphorylase 2): involved in, IEA

Further genes annotated to more specific terms (71):
- A0A3Q1MQJ9
- A0ABI0P0L4
- ADA (adenosine deaminase)
- ADPGK (ADP dependent glucokinase)
- ALDOA (aldolase, fructose-bisphosphate A)
- ALDOB (aldolase, fructose-bisphosphate B)
- ALDOC (aldolase, fructose-bisphosphate C)
- AMPD3 (adenosine monophosphate deaminase 3)
- BPGM (bisphosphoglycerate mutase)
- CDA (cytidine deaminase)
- CNP (2',3'-cyclic nucleotide 3' phosphodiesterase)
- DCTPP1 (dCTP pyrophosphatase 1)
- DNPH1 (2'-deoxynucleoside 5'-phosphate N-hydrolase 1)
- DPYD (dihydropyrimidine dehydrogenase)
- DUT (deoxyuridine triphosphatase)
- E1B959
- ENO1 (enolase 1)
- ENO2 (enolase 2)
- ENO3 (enolase 3)
- ENO4 (enolase 4)
- ENTPD5 (ectonucleoside triphosphate diphosphohydrolase 5 (inactive))
- FHIT (fragile histidine triad diadenosine triphosphatase)
- GAPDH (glyceraldehyde-3-phosphate dehydrogenase)
- GAPDHS (glyceraldehyde-3-phosphate dehydrogenase, spermatogenic)
- GCK (glucokinase)
- GDA (guanine deaminase)
- GPI (glucose-6-phosphate isomerase)
- HINT1 (histidine triad nucleotide binding protein 1)
- HK1 (hexokinase 1)
- HK2 (hexokinase 2)
- HK3 (hexokinase 3)
- HKDC1 (hexokinase domain containing 1)
- HPRT1 (hypoxanthine phosphoribosyltransferase 1)
- ITPA (inosine triphosphatase)
- LOC112447087 (bisphosphoglycerate mutase)
- LOC132342133 (2'-deoxynucleoside 5'-phosphate N-hydrolase 1-like)
- NT5C (5', 3'-nucleotidase, cytosolic)
- NT5C1A (5'-nucleotidase, cytosolic IA)
- NT5C2 (5'-nucleotidase, cytosolic II)
- NT5M (5',3'-nucleotidase, mitochondrial)
- NUDT10 (nudix (nucleoside diphosphate linked moiety X)-type motif 10)
- NUDT12 (nudix hydrolase 12)
- NUDT16 (nudix hydrolase 16)
- NUDT17 (nudix hydrolase 17)
- NUDT18 (nudix hydrolase 18)
- NUDT3 (nudix hydrolase 3)
- PARP14 (poly(ADP-ribose) polymerase family member 14)
- PDE2A (phosphodiesterase 2A)
- PDE4A (phosphodiesterase 4A)
- PDE4C (phosphodiesterase 4C)
- PDE5A (phosphodiesterase 5A)
- PDE8A (phosphodiesterase 8A)
- PDE8B (phosphodiesterase 8B)
- PDE9A (phosphodiesterase 9A)
- PFKFB2 (6-phosphofructo-2-kinase/fructose-2,6-biphosphatase 2)
- PFKL (phosphofructokinase, liver type)
- PFKM (phosphofructokinase, muscle)
- PFKP (phosphofructokinase, platelet)
- PGAM1 (phosphoglycerate mutase 1)
- PGAM2 (phosphoglycerate mutase 2)
- PGK1 (phosphoglycerate kinase 1)
- PGK2 (phosphoglycerate kinase 2)
- PKLR (pyruvate kinase L/R)
- PKM (pyruvate kinase M1/2)
- SAMHD1 (SAM and HD domain containing deoxynucleoside triphosphate triphosphohydrolase 1)
- SARM1 (sterile alpha and TIR motif containing 1)
- TPI1 (triosephosphate isomerase 1)
- UCP2 (uncoupling protein 2)
- UPB1 (beta-ureidopropionase 1)
- URAD (ureidoimidazoline (2-oxo-4-hydroxy-4-carboxy-5-) decarboxylase)
- VCP (valosin containing protein)
